Disease: hereditary coproporphyria
Species: Xenopus laevis
Database: Alliance of Genome Resources disease annotations
Description: An autosomal dominant porphyria that is due to a deficiency of COPROPORPHYRINOGEN OXIDASE in the LIVER, the sixth enzyme in the 8-enzyme biosynthetic pathway of HEME. Clinical features include both neurological symptoms and cutaneous lesions. Patients excrete increased levels of porphyrin precursors, 5-AMINOLEVULINATE and COPROPORPHYRINS.
Identifier: DOID:13269
Synonyms: coproporphyria; coproporphyrinogen oxidase deficiency; CPO deficiency; CPOX deficiency; CPOX-related condition; CPOX-related disorders
Parent terms: is a digenic disease; is a acute porphyria; is a Hepatic Porphyrias
Evidence codes: IEA electronic annotation

Associated genes (1):
- cpox.L (coproporphyrinogen oxidase L homeolog): implicated via orthology, IEA based on CPOX (Hsa)
